# CL-435077

Organism: Homo sapiens
Source: Probes & Drugs

Targets (7):
- ALDH1A1 (aldehyde dehydrogenase 1 family member A1): biochemical pActivity 4.4
- MEN1 (menin 1): biochemical pActivity 4.55
- FFP: biochemical pActivity 4.25
- FBXO3 (F-box protein 3): biochemical pActivity 5.5
- GAA (alpha glucosidase): biochemical pActivity 4.5
- MAPT (microtubule associated protein tau): biochemical pActivity 5.4
- KMT2A (lysine methyltransferase 2A): biochemical pActivity 4.55
